cortical lewy body
Homo sapiens, Harmonizome dataset COMPARTMENTS Text-mining Protein Localization Evidence Scores

Cytoplasmic inclusion similar to a classical Lewy body but lacking a halo of protein fibrils. (Gene Ontology, GO_0097415)

Set type: cellular component
Association: protein-cellular component associations from automated text-mining of biomedical literature
Measurement: association by text-mining

Genes (36):
LRRK2, APOE, BCHE, UBC, RPS27A, UBB, TP73, HTRA2, MAPT, SNCA, SNCAIP, PSEN1, YWHAQ, GRIA2, CLU, APP, RAB11A, COMT, PSEN2, FMR1, MCF2, VPS4A, PVALB, GSTP1, SYP,
DRD2, NDUFB11, AIF1, SLC6A4, MAOB, HTR1A, MAP1B, EIF4G1, CRYAB, TH, APAF1
